Organism: Homo sapiens
Source: DSigDB
Evidence: PubChem bioassay activity

Targets (1):
- MAPT (microtubule associated protein tau): Potency 28.1838 uM

Compound: Sumacef
